Hypersplenism
Homo sapiens, Enrichr library GeDiPNet 2023

Set type: genes associated with a disease
Resource: http://gedipnet.bicnirrh.res.in/

Genes (10):
CASP10 FAS FASLG GBA1 HBB ITCH PRKCD RASGRP1 SCARB2 SMPD1
